# phospholipid biosynthetic process

Organism: Pseudomonas aeruginosa PAO1
Source: Gene Ontology annotations
Aspect: biological process
Evidence codes: IBA biological aspect of ancestor; IDA direct assay; IEA electronic annotation; IMP mutant phenotype

The chemical reactions and pathways resulting in the formation of a phospholipid, a lipid containing phosphoric acid as a mono- or diester.

Genes annotated directly (3):
- lptA (lysophosphatidic acid acyltransferase): involved in, IMP PMID:16079332
- plsB (glycerol-3-phosphate acyltransferase): involved in, IEA; IBA
- pcs (phosphatidylcholine synthase): involved in, IDA PMID:12169604; IDA PMID:14663079; IEA

Genes annotated directly: involved in, IEA (10):
cls, dgkA, ispA, PA0581, PA2155, PA2541, PA3023, pgsA, psd, pssA

Further genes annotated to more specific terms (42):
- PA3958 (hypothetical protein)
- kdsA (2-dehydro-3-deoxyphosphooctonate aldolase)
- glmU (bifunctional glucosamine-1-phosphate acetyltransferase/N-acetylglucosamine-1-phosphate uridyltransferase)
- PA2537 (acyltransferase)
- ispD
- PA1869 (acyl carrier protein)
- PA4351 (acyltransferase)
- ispE
- lytB (4-hydroxy-3-methylbut-2-enyl diphosphate reductase)
- PA3219 (hypothetical protein)
- arnE (4-amino-4-deoxy-L-arabinose-phosphoundecaprenol flippase subunit ArnE)
- PA5488 (hypothetical protein)
- ispF
- dxs (1-deoxy-D-xylulose-5-phosphate synthase)
- dxr (1-deoxy-D-xylulose 5-phosphate reductoisomerase)
- PA3267 (hypothetical protein)
- ispG
- lpxD (UDP-3-O-acylglucosamine N-acyltransferase)
- lpxB (lipid-A-disaccharide synthase)
- lpxK (tetraacyldisaccharide 4'-kinase)
- msbA (transporter MsbA)
- acpP (acyl carrier protein)
- PA5310 (hypothetical protein)
- gpsA (glycerol-3-phosphate dehydrogenase)
- PA0358 (hypothetical protein)
- PA4339 (phospholipase)
- PA5174 (beta-ketoacyl synthase)
- fabZ (3-hydroxyacyl-[acyl-carrier-protein] dehydratase FabZ)
- cdsA (phosphatidate cytidylyltransferase)
- PA1792 (UDP-2,3-diacylglucosamine hydrolase)
- waaA (3-deoxy-D-manno-octulosonic acid transferase)
- lpxC (UDP-3-O-[3-hydroxymyristoyl] N-acetylglucosamine deacetylase)
- PA3334 (acyl carrier protein)
- PA3242 (lipid A biosynthesis lauroyl acyltransferase)
- arnT (4-amino-4-deoxy-L-arabinose lipid A transferase)
- PA0011 (lipid A biosynthesis lauroyl acyltransferase)
- lpxA (acyl-[acyl-carrier-protein]--UDP-N-acetylglucosamine O-acyltransferase)
- arnF (4-amino-4-deoxy-L-arabinose-phosphoundecaprenol flippase subunit ArnF)
- PA5002 (hypothetical protein)
- arnD (4-deoxy-4-formamido-L-arabinose-phosphoundecaprenol deformylase ArnD)
- pgpA (phosphatidylglycerophosphatase A)
- arnC (undecaprenyl-phosphate 4-deoxy-4-formamido-L-arabinose transferase)

Identifier: GO:0008654
Synonyms: phospholipid anabolism; phospholipid biosynthesis; phospholipid formation; phospholipid synthesis
Parent terms: is a phospholipid metabolic process; is a lipid biosynthetic process; is a organophosphate biosynthetic process
Child terms with annotated genes: isopentenyl diphosphate biosynthetic process (7); lipid A biosynthetic process (22); Kdo2-lipid A biosynthetic process (2); 4-amino-4-deoxy-alpha-L-arabinopyranosyl undecaprenyl phosphate biosynthetic process (2); glycerophospholipid biosynthetic process (19); dimethylallyl diphosphate biosynthetic process (1)
